FAM107B (Homo sapiens): relations recorded in curated interaction databases

FAM107B interacts with ACTB (BioGRID) [PMID 34079125]; BAG3 (BioGRID) [PMID 23824909]; CALD1 (BioGRID) [PMID 35271311]; DHX38 (BioGRID) [PMID 33961781]; ELAVL1 (BioGRID) [PMID 19322201]; ESF1 (BioGRID) [PMID 33961781]; GOLGA1 (BioGRID) [PMID 34079125]; HNF1A (BIND) [PMID 14988562]; HNF4A (BIND) [PMID 14988562]; MAP9 (BioGRID) [PMID 33961781]; OSTN (BioGRID) [PMID 33961781]; PAGE5 (BioGRID) [PMID 33961781]; PCNP (BioGRID) [PMID 33961781]; RBM14 (BioGRID) [PMID 33961781]; RIGI (BioGRID) [PMID 32513696]; TADA3 (HPRD) [PMID 16169070]; TJP2 (BioGRID) [PMID 34079125]; TRIM25 (BioGRID) [PMID 29117863]; U2AF2 (BioGRID) [PMID 26641092]; ZRANB1 (BioGRID) [PMID 35944360].